intellectual developmental disorder, X-linked 30
Homo sapiens, GenCC gene-disease validity submissions

Identifier: MONDO:0010361

Genes (1):
- PAK3 (p21 (RAC1) activated kinase 3): moderate (x-linked, Ambry Genetics); strong (x-linked, Labcorp Genetics (formerly Invitae)) PMID:9731525 PMID:10946356; definitive (x-linked, G2P) PMID:8826460 PMID:9332663; strong (x-linked, PanelApp Australia) PMID:9731525 PMID:10946356
